Retinoic acid receptor RXR (RXR)
Therapeutic Target Database, clinical trial target

Synonyms: RXR

Drugs by highest clinical status
Phase 1: IRX4204 (agonist); IRX-5183 (agonist)
